Organism: Homo sapiens
Source: Harmonizome dataset GO Biological Process Annotations 2023
Set type: biological process
Association: gene-biological process associations from curated gene annotations
Measurement: association by literature curation

Genes (103):
ABLIM1, ADGRV1, AOC2, ARR3, ARRB1, ATF6, ATXN7, BBS2, BEST1, CABP2, CABP4, CACNA1F, CDH23, CHRNB2, CLRN1, CNGB1, COL11A1, COL18A1, COL1A1, COL2A1, CRYAA, CRYBA1, CRYBA2, CRYBA4, CRYBB1,
CRYBB2, CRYBB3, CRYBG3, CRYGA, CRYGB, CRYGC, CRYGD, CRYGN, CRYGS, CRYZ, DHRS3, DNAJC19, DRAM2, E2F1, EFEMP1, EML2, EYA3, EYA4, FSCN2, GNAT1, GNAT2, GPR143, GPR179, GRM8, GUCA1A,
GUCA1B, GUCA1C, GUCY2F, IMPG2, KIFC3, KRT12, LUM, MYO7A, MYO9A, NXNL2, OAT, OPA1, OPA3, PAX2, PAX6, PCDH15, PDE6C, PITPNA, POU4F3, POU6F2, PRKRA, PRPH2, PRR4, RABGGTA, RABGGTB,
RD3, RDH10, RDH12, RGS16, ROM1, RP2, RPE65, RPGR, RS1, S100G, SFRP5, SIX3, SIX6, SLC24A1, SLC4A10, TH, TRPM1, TULP1, TULP2, TYR, UNC119, USH1C, USH1G, USH2A, VAX2,
WFS1, WHRN, ZIC2

Set: sensory perception of light stimulus
The series of events required for an organism to receive a sensory light stimulus, convert it to a molecular signal, and recognize and characterize the signal. This is a neurological process. (Gene Ontology, GO_0050953)
Link: http://amigo.geneontology.org/amigo/term/GO_0050953
